MBD6 (Homo sapiens): relations recorded in curated interaction databases

MBD6 interacts with ASXL1 (IntAct/BioGRID) [PMID 27705803, 36180891]; ASXL2 (IntAct/BioGRID) [PMID 26186194, 27705803, 28514442, 32296183, 33961781, 36180891]; ASXL3 (BioGRID) [PMID 36180891]; ATP5PO (BioGRID) [PMID 36180891]; ATXN1L (BioGRID) [PMID 16713569]; AURKB (BioGRID) [PMID 36180891]; BAP1 (IntAct/BioGRID) [PMID 27705803, 36180891]; CCT5 (BioGRID) [PMID 36180891]; CCT7 (BioGRID) [PMID 36180891]; CFL1 (BioGRID) [PMID 36180891]; CHCHD2 (BioGRID) [PMID 33961781]; DCD (BioGRID) [PMID 36180891]; DDX17 (BioGRID) [PMID 36180891]; DDX18 (BioGRID) [PMID 36180891]; DDX3X (BioGRID) [PMID 36180891]; DDX5 (BioGRID) [PMID 36180891]; DNAJA1 (BioGRID) [PMID 36180891]; DNAJA2 (BioGRID) [PMID 36180891]; DPY30 (BioGRID) [PMID 36180891]; DUSP12 (IntAct/BioGRID/HPRD) [PMID 16169070]; DYNLL1 (BioGRID) [PMID 36180891]; ELAVL1 (BioGRID) [PMID 19322201]; EMSY (BioGRID) [PMID 36180891]; FASN (BioGRID) [PMID 36180891]; FHIP1B (IntAct) [PMID 34882091].
MBD6 interacts with FOXK1 (BioGRID) [PMID 36180891]; FOXK2 (BioGRID) [PMID 36180891]; H1-10 (BioGRID) [PMID 36180891]; H2BC12 (BioGRID) [PMID 36180891]; H4C1 (BioGRID) [PMID 36180891]; H4C11 (BioGRID) [PMID 36180891]; H4C12 (BioGRID) [PMID 36180891]; H4C13 (BioGRID) [PMID 36180891]; H4C14 (BioGRID) [PMID 36180891]; H4C15 (BioGRID) [PMID 36180891]; H4C16 (BioGRID) [PMID 36180891]; H4C2 (BioGRID) [PMID 36180891]; H4C3 (BioGRID) [PMID 36180891]; H4C4 (BioGRID) [PMID 36180891]; H4C5 (BioGRID) [PMID 36180891]; H4C6 (BioGRID) [PMID 36180891]; H4C8 (BioGRID) [PMID 36180891]; H4C9 (BioGRID) [PMID 36180891]; HBG1 (BioGRID) [PMID 36180891]; HCFC1 (BioGRID) [PMID 36180891]; HNF1B (IntAct/BioGRID) [PMID 35140242]; HNRNPD (BioGRID) [PMID 36180891]; HNRNPH1 (BioGRID) [PMID 36180891]; HNRNPL (BioGRID) [PMID 36180891]; HNRNPR (BioGRID) [PMID 36180891].
MBD6 interacts with HP1BP3 (BioGRID) [PMID 36180891]; ILF3 (BioGRID) [PMID 36180891]; INTS1 (BioGRID) [PMID 36180891]; JUP (BioGRID) [PMID 36180891]; KAT6A (BioGRID) [PMID 26186194, 27705803, 28514442, 32296183, 33961781, 36180891]; KDM1B (BioGRID) [PMID 36180891]; KHSRP (BioGRID) [PMID 36180891]; KPNA2 (BioGRID) [PMID 36180891]; KRT16 (BioGRID) [PMID 36180891]; KRT17 (BioGRID) [PMID 36180891]; LBR (BioGRID) [PMID 36180891]; LYAR (BioGRID) [PMID 36180891]; MAT2B (BioGRID) [PMID 36180891]; MORF4L1 (BioGRID) [PMID 36180891]; MORF4L2 (BioGRID) [PMID 36180891]; MYBBP1A (BioGRID) [PMID 36180891]; NCK2 (IntAct/BioGRID) [PMID 32296183]; NPM1 (BioGRID) [PMID 36180891]; OGT (BioGRID) [PMID 36180891]; PARP1 (BioGRID) [PMID 36180891]; PCBP1 (BioGRID) [PMID 36180891]; PCBP2 (BioGRID) [PMID 36180891]; PHGDH (BioGRID) [PMID 36180891]; PPIA (BioGRID) [PMID 36180891]; PRKDC (BioGRID) [PMID 36180891].
MBD6 interacts with PSMC3IP (BioGRID) [PMID 36180891]; RARA (BioGRID) [PMID 36180891]; RBM10 (IntAct/BioGRID) [PMID 32296183]; RBM14 (BioGRID) [PMID 36180891]; RCC1 (BioGRID) [PMID 36180891]; RCC2 (BioGRID) [PMID 36180891]; RPS16 (BioGRID) [PMID 36180891]; RPS25 (BioGRID) [PMID 36180891]; RPS3 (BioGRID) [PMID 36180891]; RPS3A (BioGRID) [PMID 36180891]; RPS4X (BioGRID) [PMID 36180891]; RPS8 (BioGRID) [PMID 36180891]; SERBP1 (BioGRID) [PMID 36180891]; SF3B3 (BioGRID) [PMID 36180891]; SKP1 (BioGRID) [PMID 36180891]; SLC25A5 (BioGRID) [PMID 36180891]; SNRPA1 (BioGRID) [PMID 36180891]; SNRPD3 (BioGRID) [PMID 36180891]; SNU13 (BioGRID) [PMID 36180891]; SRSF1 (BioGRID) [PMID 36180891]; SRSF3 (BioGRID) [PMID 36180891]; TMPO (BioGRID) [PMID 36180891]; TOP2A (BioGRID) [PMID 36180891]; TOP3B (BioGRID) [PMID 35748872]; TXN (BioGRID) [PMID 36180891].
MBD6 interacts with WDR5 (BioGRID) [PMID 36180891]; XRCC6 (BioGRID) [PMID 36180891]; XRN2 (BioGRID) [PMID 36180891]; YWHAE (BioGRID) [PMID 36180891]; YY1 (IntAct/BioGRID) [PMID 35140242]; ZEB2 (IntAct) [PMID 26028330].